lissencephaly 8
Mus musculus, Alliance of Genome Resources disease annotations

A lissencephaly characterized by delayed psychomotor development, intellectual disability with poor or absent speech, early-onset refractory seizures, and hypotonia that has material basis in homozygous or compound heterozygous mutation in the TMTC3 gene on chromosome 12q21.32.

Identifier: DOID:0112233
Synonyms: LIS8; TMTC3-RELATED CONDITION
Parent terms: is a lissencephaly; is a autosomal recessive disease
Evidence codes: IEA electronic annotation

Associated genes (1):
- Tmtc3 (transmembrane and tetratricopeptide repeat containing 3): implicated via orthology, IEA based on TMTC3 (Hsa)
